Organism: Homo sapiens
Source: KEA3, PhosphoNetworks.rawKSI library
Content: substrates found on protein microarrays (PhosphoNetworks)

Substrates (192):
NCBP2, TRIM28, UROS, GSN, LARP4, LOXL1, DDX39A, XPA, RBM17, ZCCHC8, RGS14, GAS7, NMRAL1, CHGB, TCEAL6, ASAP3, SMARCE1, EP400, SNRNP70, CTTN, TSPYL3, ZDHHC5, TBX20, NASP, ARAP1,
POU6F1, TDP2, ABI2, LUZP1, ZSCAN32, UTP18, SPAG7, MAGEB6, BTBD1, DNAJB2, CAT, SOX5, IL17B, SSX4, LARP1, SMARCC2, RBBP5, CSRP1, NELFE, SRSF1, SF3B1, ZHX3, TRIM24, TOMM34, POLR1C,
SUFU, PPIE, CBX1, UBXN1, PRDM10, PSMA8, PPP1R13L, GEMIN2, XRCC4, CEP43, NAP1L1, DDX42, SMARCAD1, CCDC25, NUP35, DDX50, RECQL, TRIP6, YWHAH, CIAO1, LZTFL1, PRPF8, ZNF428, ASPSCR1, SP100,
RAB14, RCHY1, HNRNPK, AGFG2, EVX1, ZC3H7A, KHDRBS2, PAXBP1, PRDX1, RUNX1T1, NOC2L, SRXN1, EIF4B, MTA1, TTF2, SRSF4, RAD23B, EXOSC5, CDCA7L, MIS18BP1, TSC22D4, TERF2IP, ZMAT2, IRF3, SRRM3,
DAXX, HAGH, RUVBL2, LINC00471, HCLS1, ARID3A, PPP1R8, EXOSC3, KHDC4, CSDE1, EIF4A3, FBP1, LRRFIP1, LIG1, ASAP2, PLG, POP7, FGR, RSBN1, ZHX1, DHX29, CRIP2, CCDC40, NUP133, ACAP2,
PPP5C, CC2D1A, PSMA6, ETFB, STIP1, SERBP1, E2F7, CENPS, SF3B4, DDB1, ETV7, NRIP2, MRPL10, SARS1, EXOSC7, SLC4A1AP, ZMYM3, MDM4, PDC, U2AF1, FOXN3, PRKAR1A, CBFA2T3, CSTF2T, SRA1,
GATA3, HPCA, SNUPN, ZNF57, LMX1B, UBE2K, R3HDM2, MPP1, STUB1, METTL3, SAFB2, UBB, CBL, SSX2, KCNIP2, BFAR, ERCC6L, GPBP1L1, EZH1, ZYX, TRIP10, EIF4H, LAS1L, PHAX, CSRP3,
HLCS, PRDX5, RBPMS, RXRG, MEIS2, ZNF280D, ARFGAP2, RPS6KA2, ANXA2, ATF6, ZNF784, KCNIP1, SRF, FIP1L1, EEF1B2, CENPC, ANKS1A

Kinase: PRKCZ (protein kinase C zeta)
